placental insufficiency
Homo sapiens, Rat Genome Database disease ontology annotations

A placenta disease that is characterized by insufficient blood flow to the placenta during pregnancy.

Identifier: DOID:3891
Synonyms: placental dysfunction; uteroplacental insufficiency; uteroplacental vascular insufficiency
Parent terms: is a placenta disease
Evidence codes: IDA direct assay; IEP expression pattern; ISO sequence orthology; ISS sequence or structural similarity

Genes annotated directly (12):
- AGTR1 (angiotensin II receptor type 1): ISO PMID:20621762
- CYP19A1 (cytochrome P450 family 19 subfamily A member 1): ISO PMID:20662593
- EMP2 (epithelial membrane protein 2): ISS from MouseDO
- EPO (erythropoietin): treatment, IDA PMID:20809703
- GJB3 (gap junction protein beta 3): ISO PMID:11237463
- GRIN1 (glutamate ionotropic receptor NMDA type subunit 1): ISO PMID:19144756
- GRIN2A (glutamate ionotropic receptor NMDA type subunit 2A): ISO PMID:19144756
- GRIN2B (glutamate ionotropic receptor NMDA type subunit 2B): ISO PMID:19144756
- ITGA2 (integrin subunit alpha 2): ISO PMID:20621762
- PDX1 (pancreatic and duodenal homeobox 1): ISO PMID:17893880
- PPARGC1A (PPARG coactivator 1 alpha): ISO PMID:18319353
- SERPINE1 (serpin family E member 1): IEP PMID:26903689
